microRNA: mmu-miR-34b-3p
Species: Mus musculus
Database: DIANA-TarBase v9

Targets supported by qCLASH (2):
Sez6l, Tmem38b
